# cep250

Organism: Homo sapiens
Source: Harmonizome dataset GeneRIF Biological Term Annotations
Set type: biological term
Association: gene-biological term associations from literature-supported statements describing functions of genes
Measurement: association by literature curation

centrosomal protein 250kDa. This gene encodes a core centrosomal protein required for centriole-centriole cohesion during interphase of the cell cycle. The encoded protein dissociates from the centrosomes when parental centrioles separate at the beginning of mitosis. The protein associates with and is phosphorylated by NIMA-related kinase 2, which is also associated with the centrosome. [provided by RefSeq, Jun 2009] (NCBI Entrez Gene Database, 11190)

Genes (2):
- CEP250 (centrosomal protein 250)
- PCARE (photoreceptor cilium actin regulator)
